# rno-let-7a-5p

Organism: Rattus norvegicus
Source: miRDB v6.0
Method: targets predicted by MirTarget, scored from 50 to 100; a score above 80 is most likely real

Predicted targets, score 80 to 90 (90):
- Abcb9 (ATP binding cassette subfamily B member 9)
- Aen (apoptosis enhancing nuclease)
- Ago3 (argonaute RISC catalytic component 3)
- Ammecr1l (AMMECR1 like)
- Amt (aminomethyltransferase)
- Apbb3 (amyloid beta precursor protein binding family B member 3)
- B3galt1 (Beta-1,3-galactosyltransferase 1)
- B3galt4 (Beta-1,3-galactosyltransferase 4)
- B3gnt7 (UDP-GlcNAc:betaGal beta-1,3-N-acetylglucosaminyltransferase 7)
- Begain (brain-enriched guanylate kinase-associated)
- Brd3 (bromodomain containing 3)
- C15h8orf58 (similar to human chromosome 8 open reading frame 58)
- Cbx2 (chromobox 2)
- Cercam (cerebral endothelial cell adhesion molecule)
- Clasp2 (cytoplasmic linker associated protein 2)
- Cldn12 (claudin 12)
- Cnot6l (CCR4-NOT transcription complex, subunit 6-like)
- Dcaf15 (DDB1 and CUL4 associated factor 15)
- Dcph1 (damage control phosphatase 1)
- Ddi2 (DDI proteasomal shuttling factor 2)
- Drc5 (dynein regulatory complex subunit 5)
- Dtx2 (deltex E3 ubiquitin ligase 2)
- Efhd2 (EF-hand domain family, member D2)
- Elp1 (elongator acetyltransferase complex subunit 1)
- Ercc6 (ERCC excision repair 6, chromatin remodeling factor)
- Fam135a (family with sequence similarity 135, member A)
- Fnip1 (folliculin interacting protein 1)
- Fras1 (Fraser extracellular matrix complex subunit 1)
- Fzd4 (frizzled class receptor 4)
- Gpr132 (G protein-coupled receptor 132)
- Grid2ip (Grid2 interacting protein)
- Hectd2 (HECT domain E3 ubiquitin protein ligase 2)
- Hip1 (huntingtin interacting protein 1)
- Il6 (interleukin 6)
- Ints2 (integrator complex subunit 2)
- Irs2 (insulin receptor substrate 2)
- Itgal (integrin subunit alpha L)
- Kctd17 (potassium channel tetramerization domain containing 17)
- Kdm3a (lysine demethylase 3A)
- Kif2b (kinesin family member 2B)
- Limd2 (LIM domain containing 2)
- Liph (lipase H)
- Lipt2 (lipoyl(octanoyl) transferase 2)
- Map4k3 (mitogen-activated protein kinase kinase kinase kinase 3)
- Mapk8 (mitogen-activated protein kinase 8)
- Mdfi (MyoD family inhibitor)
- Med8 (mediator complex subunit 8)
- Mier1 (MIER1 transcriptional regulator)
- Mycbp (Myc binding protein)
- Mycn (MYCN proto-oncogene, bHLH transcription factor)
- Ndst2 (N-deacetylase and N-sulfotransferase 2)
- Ngf (nerve growth factor)
- Nipal4 (NIPA-like domain containing 4)
- Nphp3 (nephrocystin 3)
- Olr1 (oxidized low density lipoprotein receptor 1)
- P4ha2 (prolyl 4-hydroxylase subunit alpha 2)
- Pbx2 (PBX homeobox 2)
- Plekha8 (pleckstrin homology domain containing A8)
- Plekho1 (pleckstrin homology domain containing O1)
- Ppargc1b (PPARG coactivator 1 beta)
- Prl3b1 (prolactin family 3, subfamily B, member 1)
- Prmt2ip (PRMT2 interacting protein)
- Prtg (protogenin)
- Rasgrp1 (RAS guanyl releasing protein 1)
- Rcn1 (reticulocalbin 1)
- Rdx (radixin)
- Rfx6 (regulatory factor X, 6)
- Saxo2 (stabilizer of axonemal microtubules 2)
- Scyl3 (SCY1 like pseudokinase 3)
- Sec16b (SEC16 homolog B, endoplasmic reticulum export factor)
- Slc12a9 (solute carrier family 12, member 9)
- Slc20a1 (solute carrier family 20 member 1)
- Slc35d2 (solute carrier family 35 member D2)
- Slc6a1 (solute carrier family 6 member 1)
- Smarcad1 (SNF2 related chromatin remodeling ATPase with DExD box 1)
- Smim3 (small integral membrane protein 3)
- Snx16 (sorting nexin 16)
- Soat2 (sterol O-acyltransferase 2)
- Stk40 (serine/threonine kinase 40)
- Taf9b (TATA-box binding protein associated factor 9b)
- Tbkbp1 (TBK1 binding protein 1)
- Tgfbr1 (transforming growth factor, beta receptor 1)
- Thoc2 (THO complex subunit 2)
- Tmem198b (transmembrane protein 198b)
- Tnfrsf1b (TNF receptor superfamily member 1B)
- Virma (vir like m6A methyltransferase associated)
- Wnt9b (Wnt family member 9B)
- Zfp275 (zinc finger protein 275)
- Zfp282 (zinc finger protein 282)
- Zmat4 (zinc finger, matrin type 4)

Predicted targets, score 90 to 100 (55):
Acer1 Acvr1c Adamts12 Adamts15 Adrb2 Adrb3 Ahctf1 Arhgap12 Ccdc134 Cdc34 Coil Col4a1 Ddx19a Ddx19b Edn1 Ehhadh Faslg Fbxl12 Fign Gatm Gng5 Gxylt1 Has2 Hic2 Igf2bp2
Kiaa0930 Lin28a Lrig2 Mapk6 Masp1 Msantd5 Nme4 Nme6 Pald1 Pbx1 Pbx3 Pgrmc1 Pla2g3 Prpf38b Ptafr Pxdn Rab11fip4 Rpusd3 Slc2a12 Snn Tmem65 Tmprss2 Tspan5 Tyk2 Vstm5
Wnt9a Xkr8 Zfp512b Zfp583 Zfyve26

Transcript models since retired from RefSeq, score 80 or more (1):
NM_053484
